Organism: Homo sapiens
Source: Harmonizome dataset JASPAR Predicted Human Transcription Factor Targets 2025
Set type: transcription factor
Association: target gene-transcription factor associations predicted using known transcription factor binding site motifs
Measurement: association by computational motif search

Genes (2499):
SLC39A13-AS1, H4C15, KRTAP5-7, H3C7, KRTAP4-3, KRTAP4-6, KRTAP4-11, CT45A8, KRTAP4-4, KRTAP4-1, PLCXD1, H2AC11, KRTAP5-1, KRTAP4-12, SFTPA2, GRK1, PRR20E, KRTAP5-2, KRTAP5-4, GALP, KRTAP4-5, H3C13, BUB1B-PAK6, PTBP1, KRTAP16-1,
IRS1, BRSK2, DLGAP3, VTA1, PYDC5, USP48, POLR1D, MICALL2, SPPL2A, KRT34, ANKRD44, RIPK2, PNKD, ANKRD37, CCDC166, RNASE3, TEKT5, HOXA13, F8A3, RAB6D, LINC02893, KRTAP4-2, GAREM1, OPN1MW3, NT5C1B-RDH14,
KCNMB3, KRTAP4-8, ZNF547, TACR1, STUB1, CYB5D2, KANSL1, PIP4K2A, IER5L, GDNF, EOGT, ZP4, AKR1C1, STK35, H2BC4, CT45A7, BCAR3, CADPS, P2RY8, RIMBP3C, RIMBP3, MPG, CBFA2T3, CLDN18, RPL10L,
HNRNPUL2, AURKAIP1, POLK, FBN1, GNMT, TRPM1, NCOA3, MRPL41, NRSN1, COLEC12, DPEP3, PDZD2, PDE9A, PRPS1L1, DOK7, P2RX5, LRRC47, PIKFYVE, NADK2, EEF1AKMT4-ECE2, CHST1, ADM5, SCYGR6, PEMT, PRR35,
ABTB2, SPG11, PRR18, STK39, COLGALT2, PROKR1, TMEM117, SMIM44, PODXL2, AREG, PANK1, NANOS1, CLPB, LILRA6, FFAR3, FBF1, GOLGA8M, FAM20A, ARL4C, TUSC1, NXPH4, PROC, CCN2, CIMAP1D, CRYZ,
ZBED1, EPX, CPEB4, SEC14L3, SLC30A1, PHLDA1, UGT2A2, KCNA7, NIPBL, TRIL, RNF166, UCP2, CTU2, PPM1H, PPP2CA, SMIM32, ZNF708, TYW3, NCS1, EXOC8, ANXA2R, LRP12, SRMS, POLGARF, MEP1A,
KRTAP3-2, SPRTN, KCNN2, KDM7A, SMAD7, MMP11, MAP6D1, PLPP1, IQSEC2, TRIM6-TRIM34, MED14, DDTL, HECTD3, LHFPL3, SCT, RGS14, KRTAP10-11, MYMK, TMEM51, SEPSECS, GYPE, SEC16B, AK8, ACTN3, ZDHHC24,
UBE2M, TAF11L7, SCAPER, RBM20, ZNF804B, RNASE1, DMAP1, NXPH3, NAALADL1, MYOCD, NRAS, AMER1, GALNT18, MPP2, PPP1R3B, CD8B2, TBPL2, TATDN3, PMEPA1, PDLIM4, PDPK1, LEFTY2, SH3BP5, SPAM1, ITM2C,
USF2, CD248, KRTAP5-11, ECE1, FBXO5, DNAJC1, POPDC1, POMZP3, SND1, APPL1, MOGAT2, PITRM1, CXXC1, PDHX, MRLN, KRTAP1-5, NTNG2, CPA4, YBX1, UBQLN3, LRRC8D, NXNL1, SETD4, PHYHD1, FAABTP,
BOLA2B, SEPTIN11, IGBP1, TRIM26, PCNX4, SKIL, PAH, ROCK1, ERCC4, CERS1, DENND5B, TPST1, HES4, GMEB2, TRIM62, LRP11, ATP2B1, YTHDF3, ABCB10, CNRIP1, ARL11, LRBA, SACS, TBC1D3I, TACR3,
SLC30A2, DNPEP, SLC38A1, PLEKHG5, GPRC5C, TTC9C, EFCAB13, KLHL31, PCDHGA5, PSMD3, KRTAP12-1, KRTAP11-1, NOL10, DNAH9, PVALEF, KIRREL3, CSNK2A2, NOMO3, RCAN2, HERC3, PPHLN1, PTTG1IP, BRD4, ZNF367, FBXO33,
WRN, NPIPA2, RNF103-CHMP3, REPS1, ATXN1, SLC35G5, LTBP3, LRRC73, TMEM121B, SRRM5, SPAG8, ARTN, PARL, HNF1A, FAM110A, METAP2, ANGPTL2, TTR, PHETA1, UQCC2, MSR1, TRPC4AP, LRIF1, SLCO1B1, UBAP1L,
GALK1, CACNG5, KRTAP10-1, KRTAP10-5, CT45A10, PIPOX, PTPN12, MTCL2, BCKDK, CDAN1, PTPRS, FAM174C, CNKSR3, HS3ST5, PITX3, WT1, USF1, TOR4A, UGT2B15, SGPL1, SMIM13, LUM, PPP3CA, DDI2, RAD51D,
FNDC8, DMTF1, DYNC1LI2, PAG1, STATH, TTLL10, RASL11B, AFF4, KLK1, RGS9BP, CUEDC1, IDH1, SPON2, PTPN3, PALM2AKAP2, DEFB104A, CAVIN4, SLC5A3, NR4A3, SFPQ, TLR7, ADAMDEC1, OR4F15, MRPL40, HSD3B2,
TRAPPC11, OR56B1, OR1L6, FBN2, TRMU, GPR158, PRKG1, MLYCD, OR5F1, SYCE1, ZCCHC24, CYP24A1, OBSL1, PDZRN3, RSAD2, LLGL1, FZD4, LRRC74B, CD164L2, F8A1, PERM1, PXDNL, DMPK, F8A2, SLURP2,
IFT70A, IFT70B, KCNMA1, DNM1, DTD1, HSFX3, CTTNBP2NL, WNT16, TSPAN19, LRRIQ1, TCEAL6, KLF13, ZGPAT, OLFML2B, ATP8A1, SLC25A2, RPS29, SOX9, TXNL1, KRTAP10-2, TMEM126B, OMG, SELENOS, FMNL3, LRRC14B,
CEP97, EIF5B, NR1D2, CD163L1, DMD, CTAGE8, OR5AC2, MTCL3, COQ9, CIAPIN1, WDR12, INCA1, MOCOS, DNPH1, CPOX, SPOCK3, BARHL2, HMGN2, PLGLB2, WWTR1, KRTAP21-1, FSHB, RASD1, SLITRK5, LRRC26,
SPATA17, RAB6A, UBL4A, ARFRP1, PRKCSH, JMJD8, PHOSPHO1, GRIK4, MAFB, MMP28, TJP2, RPUSD1, RSPO2, SLC16A2, NPPC, TALDO1, TOLLIP, ARHGAP9, DUSP6, GPR39, TUBGCP6, USP2, ERO1B, BFSP2, KRTAP19-2,
SPEF1, ZNF514, ZNF2, ANK2, SERPINA9, MRPS23, GRID1, TBX20, AGL, FCRLB, HNRNPU, ADIPOR1, GAS6, OR2B8, TAF10, TOX4, FCHO1, SFTPA1, TRIM10, NAT8, KCNS3, MAP3K9, NPIPB13, ABCC4, ATP4B,
IFFO2, ROGDI, CAMSAP1, MSANTD1, MMP26, RIOX2, CLPS, ABI3BP, CCDC141, WFDC3, DNTTIP1, ADGRG4, B3GAT2, KCNA3, TRIM7, GTF2H5, FRYL, YWHAG, RBM24, PCDH10, PHGDH, MAN1A2, CNST, ACADL, ELL2,
SETD2, TXNDC16, HMX3, RSPH3, MYO1E, LEMD2, ANKS6, MED15, PRICKLE1, INAFM2, STK24, SERAC1, VGLL3, TMEM169, KRTAP1-3, CFAP90, EDA, NPPA, PIP5K1B, ISY1-RAB43, UGT1A4, C1QA, EMD, DYRK3, TSPAN32,
DDO, SLC38A6, TRMT5, ADAD2, FOXB1, SCYGR3, TMED8, PDXP, IFTAP, EPN3, PSD4, SPACA3, TAC4, RGPD1, MIPEP, ITIH3, CPNE8, HNRNPC, SDC3, PABPN1L, PHLDB1, SCYGR4, GUCA2A, KRTAP29-1, NOMO1,
MRGPRE, PSMC3IP, CHMP4C, KRTAP2-2, HDDC2, PSMG2, ZNF423, UBE2G1, ACVR1, SPIRE1, YAF2, ZHX3, PURG, ZBED5, PIK3R2, PDGFB, MTRR, ASCL2, SLIT3, UPP2, XPA, NOC4L, SHISA2, KMT2C, APLN,
SLC26A8, GDF10, SPATA20, AVPR1B, MYO5A, NEXMIF, TRIT1, MOGAT1, PADI6, FXYD2, CABP4, ZNF654, PRSS51, MTM1, KRTAP12-2, WDR7, YKT6, CCDC138, NANOS2, SPNS1, LRRC34, NUP50, ZNG1B, TDRKH, CD79B,
GPNMB, CEP295NL, PTPRA, LTF, DMRT1, SRFBP1, RAB3IL1, NPFFR1, CSTF2T, NEURL1B, MRGPRF, TBC1D3G, DUT-AS1, GTPBP6, SULT2B1, PDE8B, CDH23, SP8, PWP1, CCDC60, RERE, UXT, COG7, RNF14, PKD2L1,
LRP3, MYG1, STAT5A, PRKCB, ADAT2, LRP5, CDH17, CNBP, RASSF6, UBASH3B, SCYGR7, PTPRJ, RUBCN, RWDD1, HSD3B7, PRDX5, CHGA, MDK, RTP2, UNC5A, CHCHD10, TMEM65, FAM78B, CTNND2, PRIMA1,
PRICKLE2, SYNJ1, FOXI3, PHF12, ALX4, MEGF11, DRD5, ELANE, ARL6IP4, NTMT1, KRT80, ARHGAP45, PEDS1, ZNF675, SOCS4, SCAMP3, MRAS, ACP2, FAHD2A, SNPH, CCPG1, PIERCE2, BSN, MINDY4, MMACHC,
CCDC169-SOHLH2, TRRAP, CSF1R, TARS3, TRMT10C, OLIG1, CRTAC1, CCDC69, SLC6A4, PTK7, RNF223, KIF20B, ING3, MIS12, POLL, TNFRSF18, SH3BGRL, SSTR2, CCT5, ATPSCKMT, HAND2, ADGRG6, PUDP, SOX11, QSOX2,
KLHL35, MASP2, CLDND2, PLPP7, BBS12, ANKRD36, SBDS, MRPS6, KRTAP10-3, IL2RB, SMPD1, USP4, GNGT2, DNAAF3, OR5M1, KRTAP5-10, ADGRG2, HTN1, SEC14L4, RGS7, NDST3, HHIP, MYL1, PSG4, TBKBP1,
NUDT5, KDM3A, BEND2, DNAJC25, CLDN19, OR4D1, MIS18A, ENPP2, HSD17B4, RGS18, MACROD1, PNO1, POU2AF1, HOOK3, EDN3, PLXND1, TEX38, ASMTL, DHRSX, PRDM11, ASMT, IER3, DNER, THPO, KCNG2,
TBC1D2, SUN3, CRH, KRTAP2-3, OR8G3, KRT9, ASDURF, ARF6, OR56B2, LRRC7, PSKH1, XPO5, BCL11B, P4HA2, SLC26A3, OR6N2, TRIM40, SHMT1, NCAPG, SELENON, TEF, REP15, ARID1B, ORAI1, NAV2,
FCF1, AREL1, IL20RA, MTMR6, PPP1CA, RRP1B, NDUFB8, LRRC19, LRRC41, PTPRD, EIF4A3, IL17F, GLG1, ANAPC10, CYP2C9, SLC27A5, CENPI, POLA1, SYT4, TRHDE, LSM14A, TMEM209, TFAP4, LONP1, OLFML3,
JMJD6, SCYGR5, ZFAND2A, DNAJB12, MCRIP1, LIN9, AAGAB, DEFB134, FA2H, SLC2A13, PECAM1, GNE, VRK2, ACAP3, PRAMEF19, CDH26, CACNA2D2, FABP4, VXN, ALPK3, CLASP1, ICE1, RWDD4, UBA5, PKN2,
MRPL13, PRKG2, TRIQK, TANC1, PPP1R9B, ADGRE3, LRRN3, FGL2, F13B, ITGA8, VPS13C, HSPD1, KBTBD7, NPY1R, KIAA2013, CHRAC1, KIF21A, TMEM132E, MIA3, CALML4, B4GAT1, CTDSP2, PCBD2, SMARCB1, GSTT2,
LGI2, EIF4G2, FREM3, DNASE1L2, ISM1, COLEC11, SUCLA2, IL4I1, PIGM, RALGPS1, STXBP5, IL27RA, OPLAH, GPR135, ZBTB25, XKR4, CARS1, CFAP298, CFAP298-TCP10L, TMDD1, PHC2, GLIS1, HECA, C1QTNF7, USF3,
MAGEB18, LCE7A, CFAP299, ZNF658, SLC35A1, LMO7, BLACAT1, RGPD5, SAMTOR, PTP4A1, LRRN1, ZNF707, PALMD, ZNF491, NAGA, UGT1A5, PXMP2, C2CD4B, KCNJ5, TLR10, JCHAIN, SNX17, EIF2B4, PDCL2, RNASE2,
DNAJB7, FATE1, RGS2, NNAT, OR4M2B, SPINK14, VGLL1, SLC25A37, NDN, HBS1L, DGKI, FOLR3, KCNH1, CCDC112, TNS1-AS1, UBN2, BEST1, EOMES, LRRC17, SAP30, SPRY3, FOXA1, KIAA1671, JRK, SNRPD2,
INO80D, ISG20, NUDT13, RTL3, STRIP1, GALNT8, CXCL10, COMTD1, JPH1, ARFGAP1, NME9, OR10J1, HOXD8, CTSK, ZNF211, KCNJ16, UBE2Q1, XCR1, NME7, AMIGO3, MAP7, RIPOR3, ANO4, ELOVL4, LRRC37A3,
ATG3, TSTD1, PDE6G, OPRK1, PGGHG, WDR90, ERMN, SPMIP5, SLAMF7, OR52B2, SERTM2, SPRR2B, VWA5B1, ZDHHC22, LMO3, KLF17, DEFB116, STAMBPL1, OR2T5, ACCSL, CYTIP, HIF1AN, KIAA0408, CDH19, SPAAR,
HDHD5, P2RY13, TMEM163, OTULIN, IPMK, TSPYL1, TPPP3, EXT1, RNASEH2A, ITGA11, IGF2, DSC3, ANP32B, DRD1, TNFRSF21, EEF1D, RBFOX3, ARHGAP22, FBXO30, APBA1, RNF19B, DMTN, TRIM21, GREB1L, CHAD,
NCAM2, KCNH3, COL12A1, ADAMTS17, TRAF4, EN1, FGF3, EXOC2, ANK1, MRPS34, PARP12, TPM2, B3GALT1, ANKRD34B, PEX10, CPT1B, INSM2, SYDE2, INPPL1, TMEM25, ADAMTS2, SPOCK2, CXCL16, NAA30, THOC6,
HS2ST1, XKR6, PPP2R2C, SRPK3, NBPF10, SLC25A6, LPIN2, ERG28, WHRN, ARMH1, SARM1, PWWP3B, LYPD8, CILP, KCNA2, GLYATL2, TXNRD3, AP4S1, NMBR, MINAR2, WDR36, TMEM60, CNTNAP2, S100A2, DSG1,
OR4E1, KLK14, OR2T6, DPEP1, TRIM42, NLRP12, ASB18, SERPINA2, PRMT1, TMEM276-ZFTRAF1, ELOF1, ESR2, FMO4, CFHR3, TSC22D1, SNX20, LIPT2-AS1, PARP9, TRIM29, SMIM29, FAM170B, ERRFI1, PCDHB1, SIK3, HMGCS2,
LRRTM2, H2BC21, EPHA4, IGFN1, NLK, BOC, S1PR4, CFAP107, SYNPR, L1CAM, HLA-DQB2, PROX1, PRPF18, VNN1, ADH7, LCA5, NTAQ1, PCSK6, ACOX2, CTNNA2, ADORA3, KRT32, CD300LD, ZFP2, MAPK8,
KRT33B, ZNF543, ANKRD13A, ZNF750, PPP2CB, PRKAG3, CEP350, MRPL50, XIRP1, EFNA3, P2RX3, KRTAP13-3, ADRA2C, KCNA4, FCHSD2, VAV3, NTN4, ITGB2, MDGA1, MTUS2, CHKA, THBD, GRIN3A, SNAPC4, SPATA2,
DNMT1, KIAA0319L, BIN1, PIANP, ZNHIT2, ARFGEF1, ARL15, ADAMTS8, GSK3B, ZNF318, SHISA6, DDX51, BOD1L1, XPO4, SESN1, OSBPL11, SDC1, ENC1, INTS1, VCP, LBX1, TCFL5, ZNF697, ATP8B1, PCDH7,
ANKRD10, PRTG, ARHGAP35, SMIM10L2B, LMO1, SHC2, PDLIM1, RFK, JAG2, PIP5KL1, ANOS1, PPP2R5E, TRIM67, HCN1, S1PR2, ZNF777, RANBP9, SLC12A2, ZNF860, CEP57L1, TMEM114, METTL8, NCAPD3, FBXO21, PDF,
PDS5A, MYH9, KIF13A, PTGR3, HESX1, CCNDBP1, ERC2, CSRNP3, KRTAP13-4, KRT36, ZNF286A, CALHM5, LOC107985101, NLRP6, MAP2K4, ITGB1BP2, PCDHA6, UBR2, L3MBTL3, GC, TMC3, SBF1, BDH1, FKBP5, CSNK2A3,
SGK3, APOOL, STON1-GTF2A1L, LHX8, PGAP1, MYO7A, PCDHGA3, LRRN4CL, TDRD3, KRT84, GPR42, KLHL36, SMOC1, HERPUD1, DAPK2, CABP7, MRPL30, B4GALT7, SLC4A3, BAAT, NGLY1, PLPPR2, NOL6, GAST, NPRL2,
SFTPB, EPCIP, ZNF681, RRAGB, KRTAP1-1, FOXO4, KRTAP13-2, GATA4, GAL3ST1, NAV3, LARP4, ASXL1, ADO, HID1, VSIG10L, AKR1D1, ZNF90, CH25H, TPSG1, CERCAM, PSD3, PSMG4, TYW1, KRTAP10-7, ZNF672,
BTBD17, PES1, BTNL9, RTN4, MEFV, MAB21L3, SLC22A2, MYOM2, VMA21, RFT1, HHATL, ZNF724, MAML3, TNNI1, RIN1, RBL1, GGT5, GPR37L1, ZSCAN29, METTL21C, SLC25A47, ZKSCAN2, ZNF260, BMS1, PLEKHG6,
NDUFAF1, NUDT19, DHX34, PIGQ, NHLRC4, VNN2, KLHDC1, OR2AG2, GPS1, SIAH3, AKR1B10, PSMD9, GNG14, ZNF324B, RAPGEF5, FANCA, MAP6, SLC22A23, KLF3, HDAC4, IGFBP3, SKP1, PAQR7, SF1, SLCO5A1,
XYLT1, SAR1B, INPP5A, GPR176, PRDM16, LONRF2, DRGX, PPP2R3B, IRS4, HOMER1, FGD1, CARD10, HTR7, KDELR2, CFL2, ZNF280D, CUL3, CBLN1, GSE1, KAT6A, ZNF442, KCNQ3, RETSAT, FHL2, ZBP1,
RAB7B, OR10T2, PVALB, SHD, ALK, PAPLN, LRFN4, RNF186, USP5, QTRT2, SHISAL2B, STK26, FAM13A, E2F6, SYNPO, GPR62, CCDC85A, ENTHD1, STX12, PRKCH, GSTA4, GJD3, SLC22A25, ANKRD55, MRPS30,
COL4A6, PTPN23, SLC41A3, SPACDR, ERLN, CNPY1, TSPAN33, OPRM1, POTEJ, KPNA2, MON2, CNNM2, ADARB1, RAB18, SSC4D, AMY1C, BCL2L15, ADGRB2, LRRIQ4, LHX2, PDGFRB, MDFI, CDHR4, CT45A5, SNRNP27,
PEDS1-UBE2V1, TNRC6A, RALGPS2, CD1D, NSUN6, ARL5B, SPAG16, ZNF99, ACKR1, LDB2, SLA2, GAN, ALDH7A1, B3GNT4, ZCCHC12, FAM117B, TLR9, ABTB3, CAPN12, BCAT1, BAG1, TBC1D3, TBC1D3B, ANGPT4, IL18BP,
ZNF416, C1GALT1C1, GTPBP8, MUCL3, SKIC3, LTB, MRPL16, CCDC134, FAM187A, PRR23E, TMEM101, PTPRM, UBE2L3, SLC52A3, ZNF892, FGFRL1, TTF2, HOXA7, LRRC8B, SRPRB, MRPS11, MRPL46, EVC2, COX6C, DEF6,
MPO, ZNF483, KLHDC9, SLC4A1AP, PARM1, RSAD1, FGF20, ALDH18A1, PDZD11, CLSPN, FAM20B, PSMG1, SUSD1, NME1-NME2, MAGOHB, LAPTM5, FBXL22, MUSK, MEDAG, TPM3, MICAL3, USH1C, WDHD1, TVP23C-CDRT4, TFDP2,
SPC24, RNASEH1, CDH13, VAMP1, KRT33A, SLC25A34, EIF4EBP3, RGS8, EPOR, TCIRG1, SLC47A2, TADA2B, PPAN-P2RY11, CCDC154, PTCRA, SNX19, NT5C2, SP7, CHTF18, ZBTB47, CYB561D1, TNNI3, CHODL, KCNG4, OAT,
EXOC3L1, PPM1F, PLD4, TAS1R3, SMC6, SDCBP2, SOHLH1, YPEL5, SLF2, TAF11L9, TAF11L10, TAF11L8, CCNB1, ALG2, SEC61B, ZNF676, ZNF208, SEC14L2, LMBRD2, IL5RA, ZNF737, FAM50B, RBBP8NL, ZNF735, TLE4,
VPS54, ATP5MC1, GGACT, MTNR1B, NRF1, TAF9B, CLTCL1, YEATS4, CLDN1, CLDN16, GUCY1B1, GSC, TMTC2, TAGLN3, TMEM131L, BRIP1, CRACDL, CHRND, GMNN, MLXIPL, ORMDL1, TSR3, GNPTG, CKAP2, USP3,
PEX3, UQCC4, LKAAEAR1, NR1D1, TMEM97, CERT1, ASB10, RBP1, SPATA13, GAD2, METTL18, RMP64, RNF7, PPM1K, TRPM3, TBC1D10C, ASAP3, HNRNPCL4, NRIP2, AQP3, RPL15, CCDC126, MCTP1, FXYD6-FXYD2, RHOU,
ZSCAN2, SYTL1, LGALS7B, TFAP2C, UGP2, EIF2D, CBX1, PDS5B, POFUT4, DHDDS, EIF1AX, SLC35G4, DGCR6L, GTF2H2, ACER1, NR4A1AS, MX2, ZBTB32, SLCO4C1, NIBAN3, SULF2, ACAD9, ABCC8, CLEC1A, EIF3G,
PKIA, MAP4K2, GANAB, AURKC, MEIS1, ZMAT3, NBEAL1, STAB1, HEATR5A, PIK3R5, TMTC1, NOL7, YY1AP1, ZPR1, SH3BGRL3, AMT, NXT1, DNAAF2, CBY1, HDAC11, PXT1, ZNF492, KATNB1, FRMPD1, THRSP,
ABI3, HYAL3, NAA80, CCER2, NRDC, MPZ, CENPQ, MMUT, DESI2, UBE2K, PHLDA2, TRERF1, USP13, MYH15, TELO2, ZFR, WNK4, TP53BP2, CPE, PTPRN, FEZF1, FNDC3A, KCTD10, SMARCC1, DND1,
TRAPPC9, FBXO42, TMBIM1, SNX33, ZNF621, UBE3B, ANKRD65, DACT2, GP1BB, MORC4, HSPB9, TBCC, ACKR4, MAPK8IP3, CAMK2N2, GNB1, TENM2, GMPPB, VSX1, PTK6, SLC43A2, DLL4, DOCK6, EDEM2, RTN2,
EPS8L3, EGFL7, PTX4, CD7, PIGW, SZRD1, DDX19B, SEMA3B, SETX, FAM107A, ATP6V1G1, CNIH3, MOSPD1, RAX2, MAN2C1, AARS1, NCBP2AS2, ZNG1A, MEF2A, POLA2, PPP1R12C, LRRC9, CLCN7, FGFR2, PHYHIP,
FASN, PBRM1, CCDC185, IAPP, NFRKB, GTPBP3, ANO8, HNF4G, ASCL1, DGCR2, ZNF646, DEPDC1B, SLCO3A1, LTO1, OR52B4, KCNH8, GCN1, CACNG2, OR51A2, SPG21, PTPN21, SPATS2, FAM13B, HTN3, GAL3ST3,
GDPD1, GABRA6, ASPNAT, SHROOM1, REEP2, CDK5RAP2, RGS21, DOK5, SLC25A46, LNPK, PCDH12, RXFP3, OR8H1, ZNF197, ATP2B4, PCLO, CHRNB2, ZNF680, LAMP3, KIF15, CCDC194, TSPAN17, FAM217A, LIN7B, EIF6,
GCC2, CCDC86, BCL2L1, PITPNM3, POU3F3, SACK1F, GPR173, UBE2N, ERN2, FAM219A, CDK6, SNX18, AKR1C3, CREG1, BACH2, CADPS2, ORAI3, NKAIN4, TMEM259, ARHGAP20, URGCP-MRPS24, SIDT1, PLS1, LRIG1, PHAF1,
OR8S1, SGCB, SYT15B, STAT5B, AMZ1, PRMT2, PABPC3, SLC35D2, RHBDF2, CCDC144A, ZNF728, MMP21, PRELID3A, GADL1, TRAM1, SCO2, RUBCNL, DEXI, ACRBP, CNNM1, NWD2, TENM1, COL5A1, GAK, CRACD,
GTF2H2C, PTPRT, PLXNC1, CTTN, CNGB3, DNAJC25-GNG10, PTTG1, ADAMTS5, ZBTB2, BAIAP2L2, ABCD2, RAB2A, P4HA3, SPTLC3, PIK3CB, CLEC1B, KRCC1, AMTN, RGS20, RAB14, OR11H1, OR11H12, KRTAP19-3, TMPRSS11F, MICU2,
GEN1, SMIM20, BPY2C, PI15, OR4N4, MTMR1, PLA2G5, OR51B2, ZCCHC13, ZSCAN16, EIF4E1B, CEND1, RNF170, HIRA, ZNF417, ZNF652, USP9X, NUP62, ANKRD50, CCDC106, FAM135B, ZCCHC10, CDK20, TRIM52, CBX6,
CBX4, ANKRD33B, SPATA1, FAM20C, TRADD, DCAF5, NPBWR2, SCX, TLL2, TIGD3, DSCC1, MYBBP1A, TFB2M, TGFA, PHLDA3, CLIC4, GAB2, TMEM132D, MYOD1, VAX2, AURKA, CLPX, CYBA, RORA, GOLT1A,
SPRN, ANKRD13C, AZIN2, WDFY3, DDX4, IRF2BP1, PURB, TMEM86B, MXD3, PTPN7, CDC25A, ZNF319, SLC38A10, ZNF395, SLC25A22, DBNDD1, MNX1, MADCAM1, ALDH1A3, TMEM184B, POLR1A, HSPE1, CACUL1, FAM81A, FARSA,
DGKZ, RASSF2, PTCD3, BRICD5, LGI3, KCNIP3, CAMK1D, CACNB2, RPL30, STK4, SFTPC, TNIP2, PID1, CPT1A, ERN1, IDH2, NSMAF, NAPSA, CD93, TMEM14A, SLC22A17, FRMD3, ZNF177, PYCR1, SLC4A11,
FOXD1, SLC35D3, NKX2-4, CRAT, GAS1, VASH1, STXBP6, PRKCA, IL7, DYM, MOB3B, CDKN2A, GOLPH3, LRRC3C, TAS1R1, SIVA1, PRDM6, LMTK1, XKRX, PIRT, CYP51A1, NEURL2, CAPN5, SAPCD2, GFUS,
CENPX, TENT5A, SMIM41, PCNX2, H3-7, DRC4, KRABD3, ADGRE2, ENPP6, OR11H4, SLC2A11, SPATA9, OR2A25, CEP95, ZNF142, PI4K2B, THSD1, DRC3, EEA1, SUMF2, UTP6, SLC16A9, AQP4, COBLL1, MRPL36,
TRIM59, STX19, GHITM, AXIN2, TLE1, QRFPR, A4GNT, ASB17, PSMC2, VCX, SLC30A10, OR10D3, ANKDD1B, FBXW8, VPS13B, LILRB1, HMG20A, SPIN4, GLS2, MTMR9, DDC, OR1Q1, NAP1L3, MAP3K19, LYSMD2,
TMOD2, LNC-LBCS, OR5J2, ANKFN1, SLC15A5, AOC1, PRAMEF18, HSF2, GRTP1, STK33, PTCH2, ALKAL1, TSHB, SLC22A1, LOXL4, OR4N2, POTEB3, FAR1, ZBTB10, PDE1A, SDHAF1, AFG3L2, ATP6V1G3, CNGA2, PMEL,
CDPF1, PRKAR2B, TSC22D2, RNF111, TAAR9, SLC17A1, C1QL3, SLC31A1, ZNF548, ERLIN1, MAGEC3, BTNL8, OR5L2, ICAM4, PRR23D2, UGGT2, FAM216B, ADGRG1, KRTAP19-6, TAS2R60, PCDHA10, FOXR2, CLCA1, S1PR1, RANBP3,
ASAH2, FIGN, OR4B1, MNMIP1, TRO, TTC8, OR8K1, ZNF140, GKAP1, NPAS2, ZSCAN22, EEF1AKMT4, HERC1, HHLA1, ZBED4, CDC50A, INPP4B, CTNNB1, TMEM158, RABL6, ASB15, UEVLD, MISFA, FABP12, SUSD3,
PPP1R15B, ANP32A, ZNF614, PLK5, OR51F1, RTF1, OR2G2, GLYATL3, TMEM145, OR4N4C, SMIM11, ATAD2, CD3E, OR5P3, ZNF431, HMGCR, FGF12, CEMIP2, KCNJ2, PSMB2, KIF5A, CHMP4B, GAP43, ERICH2, IFNW1,
FMO3, MUCL1, SMR3A, CCDC179, OR14L1, DEFB110, GSDMB, SPDYE8, GNRH2, RHOJ, IDH3B, LRRC53, SERPINB7, GYPB, DLAT, CBR3, IFNA7, TPD52L1, MYRFL, MIURF, GAGE12B, SWT1, TTC22, FKBP1A, RAB6B,
ANAPC2, SSX2IP, PPP6C, HOXA2, LRRC4, DOCK7, EPHA5, GADD45B, SAMD5, LRRC14, MAD2L2, MRPL18, SIAH2, EMILIN3, PPP1R14B, IL11, MAPK9, RAB29, WDR6, KRTCAP3, KLRG2, ADGRA3, ULK2, COL18A1, IGFBP7,
CYP2R1, ZNF7, GAB3, TMCC3, NGB, MEMO1, ACAA1, CMTM4, GNG7, KANK2, SLC24A4, EXOSC6, CDH2, RBSN, NUTM2E, SEMA7A, PIK3C2B, APCDD1L, PTGES3L-AARSD1, PIK3R1, FAM114A2, VPS37C, SBK1, JMJD1C, EPPK1,
LTB4R, TRIM71, CLEC2L, UTP18, COMMD3-BMI1, FGF5, RAMP3, PLXNA2, RAPH1, MYO1D, LIMD2, GPRIN1, STX2, TRIM46, MCOLN3, KCNIP4, RPS6KA4, ANKZF1, ZNF557, ZNF799, TRPV4, FGFR1, SEMA5A, FBXO2, SIRT5,
SLC20A1, MFAP3, TCP1, MBD3L3, FN3K, PTGES3L, RASSF10, KCNB2, IRAK1, HES6, ATG9A, MUC6, N4BP2, TP73, ADAMTS1, NETO2, SLC6A8, DNAJC3, WRAP73, TMEM229A, CLDN9, RUNDC1, BICD2, ZSWIM8, CIDEB,
HCN2, GPR180, CAPRIN2, GUCY1A2, LENG9, GMPS, SH2B1, RECQL4, GINS1, ADI1, PPP1CC, HNRNPLL, FRMD4B, ZNF443, BATF3, SLC1A2, PIP5K1C, PIM3, ATP5PD, NSMCE3, VPS26C, KMT5A, TENT4A, TAMALIN, ENTREP2,
TMEM266, ZFTRAF1, NPY4R2, TMA7B, ERH, VIT, ERP27, MAS1L, LIMD1, ST3GAL4, SCG2, NUP155, IPO11, APELA, OR13C8, SERPINB11, PLAC8, TNIP1, MAPK14, DDHD2, GNAT3, CELA1, SLC14A2, KRTAP23-1, GIMAP5,
OR6C4, CLDN12, TANGO6, OR6C3, WDR41, ADGRL4, CYP2C8, DIO2, SLC6A2, IFI44, OR6B1, SPINK7, TMEM260, SDAD1, MBD3L5, DGKB, NXPE2, ARHGAP11A, DIRAS3, SMIM35, AKAP17A, IL33R, CFAP68, OR5AP2, MYZAP,
GPR151, OR6K2, ANKRD42-DT, OR10Z1, S100A4, S100A3, TAS2R50, PPARGC1A, MICAL1, WDPCP, PIMREG, KRTAP9-3, RAPGEFL1, NR1H3, POU1F1, MYNN, GOLT1B, RECQL, HSD3B1, ZNF404, OR1J1, OR2T12, MAGEA9, OR7E24, DOK1,
MORN3, LRRFIP2, GOLGA4, MARCHF7, KIAA1210, CCDC180, LAMP5, LMAN1, MS4A8, MACC1, PPIH, ECRG4, RIPPLY1, IMPG1, PCYOX1L, FBXO7, PMM2, XRCC4, LYZ, PLRG1, LGALS3, SCN3A, OCSTAMP, TMEM106B, ARL8B,
GCNT3, OR5M8, DNAH1, CD48, NOTCH2, CTSS, N4BP3, OR4X1, PACRGL, SPATA31E1, GAD1, ZNF800, VDAC3, PFKFB2, NPIPB15, SLC25A18, CPA2, PRR30, SSR3, ZSWIM5, OR1J2, PM20D1, MYO18B, OR13C5, RCBTB2,
SNRPN, HIF1A, PLGLB1, NPRL3, OLFML1, PDE4DIP, LRRTM1, NFE2L1, CMTR1, RNF128, ARMCX5, PJA1, IL22, SLN, BLZF1, TMEM184C, TACR2, OR2A42, FCRL6, HSFX4, PRSS53, INPP5B, FBXO34, SLC39A8, WFDC6,
AKAP12, CMTM8, POU2F3, GGPS1, NUTM2D, NUTM2B, NUTM2A, DNAJC5B, TEX44, CORO6, M6PR, AGXT, FAM229B, HSPA2, NCR2, LPA, SMTNL2, INSL5, DDX59-AS1, EXOSC8, ASB14, CNTF, TAAR6, ASTL, PTTG2,
SAP18, MACIR, NYAP2, KLHL38, SLC10A5, TECPR1, GJB4, MINAR1, SLC7A11, PLAAT2, AWAT2, STRIT1, C1QTNF1, GNPNAT1, CTAGE15, CYP2A7, KCNQ5, IL1R1, SPRR5, GDA, FOLR2, CYP27A1, TTLL2, DLC1, NPIPA5,
TMEM184A, KPRP, ANKRD20A1, DMKN, TMEM140, LIMA1, TMT1B, NEK6, POTEA, DNAJC18, CKMT2, FUT4, PIWIL4, NPM2, IL7R, NPIPB8, VPS13D, ATXN7L2, POC5, RCCD1, ZNF536, ZNF217, UNC13D, LPCAT1, ADRA2B,
MPC2, EFCAB14, AFF2, RHBDL1, SH3GLB2, DIAPH3, NRARP, KIF21B, MATN4, PITPNA, PDCD7, MAPK10, IRF2BPL, REEP1, RPS6KL1, CELSR1, LRIG3, GRIK3, NLRP3, HFM1, BEGAIN, NPTX1, NOVA2, RGPD3, MKX,
MIDN, RSPO3, PPTC7, CLSTN2, CDKN2D, NOD1, ACVR1C, ARFGAP2, EIF2AK2, PIGX, GPR161, KCNG1, CXCL12, LACTB2, NAV1, CEP131, PTK2B, LAMA1, CARM1, BNC2, BEND6, ELOB, INSYN2A, FAM246A

Gene set: BHLHE22
Link: https://ncbi.nlm.nih.gov/gene/27319
